# mitochondrial outer membrane (GO:0005741)

Organism: Caenorhabditis elegans
Source: WormEnrichr library Coexpression Predicted GO Cellular Component 2018
Set type: genes predicted for the term from their co-expression with genes already linked to it

Genes (74):
Y82E9BR.3, rnp-2, lsm-1, hsb-1, dyrb-1, rpb-7, asna-1, kbp-2, snr-4, glb-26, arv-1, rpb-6, cap-2, snr-6, lido-9, snr-5, rsp-6, snr-3, sftb-6, C01A2.4, rpb-12, baf-1, W09G3.8, dlc-1, cyn-11,
htz-1, dpy-30, rbx-1, spcs-2, cox-6A, phip-1, swan-1, hpl-1, bud-31, rbm-22, trx-2, smo-1, his-72, snu-13, repo-1, rsp-2, snrp-3, lsm-6, set-1, copz-1, R10E4.9, mdt-31, mif-3, dnj-23, mxl-1,
elb-1, ndua-5, hel-1, rpb-10, bir-1, rnp-3, Y39B6A.3, taf-13, rsp-4, ubc-16, kin-10, ska-1, gnrr-2, dpff-1, elof-1, fndc-1, cks-1, atg-16.2, rpb-9, apc-11, ssup-72, sel-9, coq-4, exos-7
